Dysplasia Of Anus
Homo sapiens, Harmonizome dataset DisGeNET Gene-Disease Associations

Link: https://www.disgenet.org/browser/0/1/0/C0347129
Set type: disease
Association: gene-disease associations curated from genetic association studies
Measurement: genetic association by data aggregation from genome-wide association and other genetic association studies

Genes (18):
- CDKN2A (cyclin dependent kinase inhibitor 2A)
- CCL2 (C-C motif chemokine ligand 2)
- TP53 (tumor protein p53)
- PTGS2 (prostaglandin-endoperoxide synthase 2)
- ACAD8 (acyl-CoA dehydrogenase family member 8)
- CSF3R (colony stimulating factor 3 receptor)
- WNT10A (Wnt family member 10A)
- MT-CO2 (mitochondrially encoded cytochrome c oxidase II)
- PCNA (proliferating cell nuclear antigen)
- PYCARD (PYD and CARD domain containing)
- TNF (tumor necrosis factor)
- STMN1 (stathmin 1)
- CDKN1A (cyclin dependent kinase inhibitor 1A)
- HAX1 (HCLS1 associated protein X-1)
- STS (steroid sulfatase)
- ELANE (elastase, neutrophil expressed)
- IL9 (interleukin 9)
- MACROH2A2 (macroH2A.2 histone)
